acquired immunodeficiency
Homo sapiens, DisGeNET, all sources

UMLS: C0596032
Class: Disease or Syndrome

Score below 0.1, mostly text-mined (6):
CSF2, CYBB, IFNG, IL17A, MYC, TLR2
